GO term: positive regulation of shelterin complex assembly
Species: Mus musculus
Database: Gene Ontology annotations
Description: Any process that activates or increases the frequency, rate or extent of shelterin complex assembly.
Identifier: GO:1904792
Synonyms: positive regulation of Pot1 complex assembly; positive regulation of Pot1-Tpz1 complex assembly; positive regulation of shelterin complex formation; positive regulation of telosome assembly; up regulation of Pot1 complex assembly; up regulation of Pot1-Tpz1 complex assembly
Parent terms: is a positive regulation of protein-containing complex assembly; is a regulation of shelterin complex assembly
Regulates: positively regulates shelterin complex assembly
Aspect: biological process
Evidence codes: IEA electronic annotation; ISO sequence orthology

Genes annotated directly (1):
- Terf1 (telomeric repeat binding factor 1): involved in, IEA; ISO
